Phenotype: Uterine neoplasm
Species: Homo sapiens
Database: Human Phenotype Ontology gene annotations
Description: A tumor (abnormal growth of tissue) of the uterus.
Identifier: HP:0010784
Synonyms: Uterine tumor; Uterine tumour
Parent terms: is a Abnormal uterus morphology; is a Female reproductive system neoplasm
Child terms with annotated genes: Uterine leiomyoma (9); Uterine leiomyosarcoma (28); Endometrial carcinoma (19)

Genes with this phenotype in their diseases (17):
- ATM (ATM serine/threonine kinase): Familial colorectal cancer Type X (ORPHA:440437, very rare)
- BMPR1A (bone morphogenetic protein receptor type 1A): Familial colorectal cancer Type X (ORPHA:440437, very rare)
- BRCA2 (BRCA2 DNA repair associated): Familial colorectal cancer Type X (ORPHA:440437, very rare)
- CHEK2 (checkpoint kinase 2): Familial colorectal cancer Type X (ORPHA:440437, very rare)
- COL4A5 (collagen type IV alpha 5 chain): X-linked Alport syndrome-diffuse leiomyomatosis (ORPHA:1018, occasional)
- COL4A6 (collagen type IV alpha 6 chain): X-linked Alport syndrome-diffuse leiomyomatosis (ORPHA:1018, occasional)
- FLI1 (Fli-1 proto-oncogene, ETS transcription factor): Peripheral primitive neuroectodermal tumor (ORPHA:370348, occasional)
- MUTYH (mutY DNA glycosylase): Familial colorectal cancer Type X (ORPHA:440437, very rare)
- NAB2 (NGFI-A binding protein 2): Solitary fibrous tumor (ORPHA:2126, very rare)
- NPAT (nuclear protein, coactivator of histone transcription): Familial colorectal cancer Type X (ORPHA:440437, very rare)
- POLD1 (DNA polymerase delta 1, catalytic subunit): Familial colorectal cancer Type X (ORPHA:440437, very rare)
- POLE (DNA polymerase epsilon, catalytic subunit): Familial colorectal cancer Type X (ORPHA:440437, very rare)
- PTEN (phosphatase and tensin homolog): Bannayan-Riley-Ruvalcaba syndrome (ORPHA:109, occasional)
- RPS20 (ribosomal protein S20): Familial colorectal cancer Type X (ORPHA:440437, very rare)
- SEMA4A (semaphorin 4A): Familial colorectal cancer Type X (ORPHA:440437, very rare)
- STAT6 (signal transducer and activator of transcription 6): Solitary fibrous tumor (ORPHA:2126, very rare)
- STK11 (serine/threonine kinase 11): Peutz-Jeghers syndrome (OMIM:175200)

Further genes annotated to more specific terms (46):
AKT1, APC, AURKA, AXIN2, BAX, BRAF, BUB1, BUB1B, CCND1, CDC73, CDH1, COQ6, CTNNB1, DCC, DLC1, EP300, EPCAM, FGFR3, FH, FLCN, GREM1, KRAS, LZTR1, MCC, MLH1,
MLH3, MSH2, MSH3, MSH6, NF2, NRAS, NTHL1, PDGFRL, PIK3CA, PLA2G2A, PMS1, PMS2, PTPN12, PTPRJ, RAD54B, SLC6A17, SMARCB1, SRC, TGFBR2, TLR2, TP53
